Organism: Mus musculus
Source: miEAA, miRWalk GO mature

microRNAs (11):
mmu-miR-7b-5p, mmu-miR-9-5p, mmu-miR-223-3p, mmu-miR-26a-5p, mmu-miR-324-3p, mmu-miR-19b-3p, mmu-miR-136-5p, mmu-miR-181a-5p, mmu-miR-34b-5p, mmu-miR-149-5p, mmu-miR-24-3p

microRNA set: GO0008294 calcium and calmodulin responsive adenylate cyclase activity
